Compounds and their targets, Probes & Drugs
Organism: Homo sapiens

PD005172: TGT (biochemical pActivity 7.11)
PD005069: TGT (biochemical pActivity 8.22)
PD004789: TGT (biochemical pActivity 8.26)
PD004787: TGT (biochemical pActivity 8.46)
L-m-Tyrosine: TH (inhibitor)
PD046606: TH (inhibitor)
PD047966: TH (inhibitor)
alpha-propyldopacetamide: TH (inhibitor); TPH1 (inhibitor); TPH2 (inhibitor)
H-Tyr(3-I)-OH: TH (inhibitor; biochemical pActivity 6.14); BLM (biochemical pActivity 8.55); IYD (biochemical pActivity 7.05)
ABT-510: THBS1 (modulator)
MONOPHOSPHOTHIAMINE: THIB (biochemical pActivity 8.64)
Pyrithiamine (hydrobromide): THIT (biochemical pActivity 9.74)
Liotrix: THRA (agonist); THRB (agonist)
VK-2809: THRA (agonist; biochemical pActivity 7.45); THRB (agonist, modulator; biochemical pActivity 8.53)
KB-141: THRA (agonist; biochemical pActivity 7.6; cellular pActivity 8.05); THRB (agonist; biochemical pActivity 8.96; cellular pActivity 8.96)
NH-3: THRA (antagonist; biochemical pActivity 7.62); THRB (antagonist; biochemical pActivity 7.03)
(4-hexylphenyl)(oxiran-2-yl)methanone: THRA (biochemical pActivity 4.48); THRB (cellular pActivity 4.72)
PD178994: THRA (biochemical pActivity 4.59); THRB (cellular pActivity 4.82)
PD178015: THRA (biochemical pActivity 4.7); THRB (biochemical pActivity 5.24)
PD181772: THRA (biochemical pActivity 4.72); THRB (biochemical pActivity 4.75)
PD182188: THRA (biochemical pActivity 4.78); THRB (cellular pActivity 5.21)
PD181017: THRA (biochemical pActivity 5.13); THRB (biochemical pActivity 5.02)
PD181016: THRA (biochemical pActivity 5.16); THRB (cellular pActivity 5.38)
PD178014: THRA (biochemical pActivity 5.28); THRB (biochemical pActivity 5.82)
PD181266: THRA (biochemical pActivity 5.38); THRB (cellular pActivity 5.52)
PD119254: THRA (biochemical pActivity 5.39); THRB (cellular pActivity 5.57)
PD180858: THRA (biochemical pActivity 5.96); THRB (biochemical pActivity 6.44)
TR antagonist 1: THRA (biochemical pActivity 7.44; cellular pActivity 7.5); THRB (biochemical pActivity 7.66; cellular pActivity 7.5)
MB07344: THRA (biochemical pActivity 7.45; cellular pActivity 7.45); THRB (biochemical pActivity 8.53; cellular pActivity 8.66)
PF-277343: THRA (biochemical pActivity 8.52); THRB (biochemical pActivity 9.4)
PD129108: THRA (biochemical pActivity 8.83; cellular pActivity 9.14); THRB (biochemical pActivity 10.02; cellular pActivity 9.86)
CO23: THRA (biochemical pActivity 8.92; cellular pActivity 7.72); THRB (biochemical pActivity 8.77; cellular pActivity 6.82)
AXITIROME: THRA (cellular pActivity 7.4); THRB (biochemical pActivity 9.8; cellular pActivity 8.66)
PD135829: THRA (covalent); THRB (covalent)
PD135830: THRA (covalent); THRB (covalent)
PD135831: THRA (covalent); THRB (covalent)
PD135832: THRA (covalent); THRB (covalent)
PD135967: THRA (covalent); THRB (covalent)
PD135968: THRA (covalent); THRB (covalent)
PD135969: THRA (covalent); THRB (covalent)
